# Facial hyperostosis

Organism: Homo sapiens
Source: Human Phenotype Ontology gene annotations

Excessive growth (overgrowth) of the facial bones, that is of the facial skeleton.

Genes with this phenotype in their diseases (5):
- AMER1 (APC membrane recruitment protein 1): Osteopathia striata-cranial sclerosis syndrome (ORPHA:2780, very frequent)
- AKT1 (AKT serine/threonine kinase 1): Proteus syndrome (OMIM:176920)
- CTNNB1 (catenin beta 1): Osteopathia striata-cranial sclerosis syndrome (ORPHA:2780, very frequent)
- PTDSS1 (phosphatidylserine synthase 1): Lenz-Majewski hyperostotic dysplasia (ORPHA:2658, very frequent)
- GJA1 (gap junction protein alpha 1): craniometaphyseal dysplasia, autosomal recessive (OMIM:218400, 5/5)

Further genes annotated to more specific terms (1):
- SOST (sclerostin)

Identifier: HP:0005465
Synonyms: Enlargement of the facial bones; Excessive growth of facial bones; Excessive growth of facial skeleton; Hyperostosis of facial bones; Hyperostosis of facial skeleton; Hypertrophy of the facial bones
Parent terms: is a Craniofacial hyperostosis
Child terms with annotated genes: Mandibular hyperostosis (1); Facial palsy secondary to cranial hyperostosis (1)
